Organism: Xenopus tropicalis
Source: Gene Ontology annotations
Aspect: cellular component
Evidence codes: IBA biological aspect of ancestor; IEA electronic annotation; ISS sequence or structural similarity

Genes annotated directly (1):
- eny2 (enhancer of yellow 2 homolog): part of, IEA; ISS; IBA

Genes annotated directly: part of, IEA (5):
supt3h, supt7l, taf12, taf6, taf6l

Genes annotated directly: part of, IEA; IBA (4):
atxn7l3 sgf29 tada1 supt20h

Genes annotated directly: part of, IBA (4):
taf10, trrap, taf9b, taf5l

GO term: SAGA complex
A SAGA-type histone acetyltransferase complex that deubiquitinates H2A and/or H2B. This complex is organized into several functional submodules: a structural core including the activator binding module and consisting of ADA1 or a homolog, members of the SPT and TAF protein families as well as promotor recruitment factor TRRAP/TRA1, a histone acetyltransferase (HAT) module consisting of GCN5/KAT2A or PCAF/KAT2B, ADA2, ADA3/NGG1, and SGF29 or homologues thereof, a histone deubiquitinase (DUB) module consisting of ATXN7/SGF73, ATXN7L3/SGF11, ENY2/SUS1 and USP22/UBP8 or homologues thereof, and in some taxa a splicing module consisting of SF3B3 and SF3B5 or homologues thereof (not in fungi). In budding yeast also contains Spt8 which distinguishes it from SAGA-like (SLIK) complex (GO:0046695).
Identifier: GO:0000124
Synonyms: Spt-Ada-Gcn5-acetyltransferase complex
Parent terms: is a SAGA-type complex; is a peptidase complex
